Disease: Strawberry nevus of skin
Species: Homo sapiens
Database: DisGeNET, all sources
UMLS: C0206733
Class: Neoplastic Process

Score 0.3 or more (1):
- FLT4 (fms related receptor tyrosine kinase 4)

Score 0.1 to 0.3 (27):
GNAQ, KDR, RASA1, ANTXR1, AKT1, ATP6V1A, CREBBP, DVL1, DVL3, EP300, FGFR1, FZD2, KRAS, PTEN, PTPN11, VEGFA, VHL, WNT5A, AKT3, SEC23A, PUF60, ASXL2, TBC1D24, ARID1B, SRD5A3,
DIS3L2, ARL6IP6

Score below 0.1, mostly text-mined (84):
SLC2A1, IGF2, REN, ACE, FLT1, PECAM1, PIK3CA, PIK3CB, PIK3CD, PIK3CG, ADRB2, AGT, CD34, ESR1, MTOR, HIF1A, NOTCH3, SERPINF1, PTPRC, THBS1, TP53, CD163, CYTOR, ADRB1, AFP,
JAG1, AGTR1, ANG, ANGPT1, ANGPT2, ANXA6, ATF4, VPS51, MS4A1, CDKN1C, CDKN2A, CPA1, EIF4EBP1, FOXO1, FN1, FSHR, IFNG, IL6, MAG, MCL1, MAP3K3, MMP9, PDCD1, PDGFRB, RPS6,
CCL2, THY1, VEGFC, PROM1, SEMA3E, ATP6AP2, NDRG1, CIB2, CTCF, C1GALT1C1, CD274, SOX18, KRT20, DLL4, PORCN, PDGFD, UBASH3B, PAPLN, CTCFL, LINC00342, MALAT1, LIN28B, MIR139, MIR187, MIR222,
MIR378A, MIR382, MIR424, MIR483, ECSCR, UCA1, MIR939, MIR4295, H3P10
